Organism: Arabidopsis thaliana
Source: AGRIS AtRegNet

Confirmed direct targets, activated, PMID 16099980 (1):
AP1

Transcription factor: FD (AT4G35900)
